Seckel syndrome 1
Rattus norvegicus, Alliance of Genome Resources disease annotations

A Seckel syndrome that has material basis in homozygous or compound heterozygous mutation in the ATR gene on chromosome 3q23.

Identifier: DOID:0070007
Synonyms: microcephalic primordial dwarfism 1; microcephalic primordial dwarfism I; nanocephalic dwarfism; SCKL1; Seckel-type dwarfism
Parent terms: is a Seckel syndrome; is a microcephaly; is a Facies; is a Dwarfism
Evidence codes: IEA electronic annotation

Associated genes (1):
- Atr (ATR checkpoint kinase): implicated via orthology, IEA based on ATR (Hsa)
